regulation of early endosome to late endosome transport
Homo sapiens, Harmonizome dataset GO Biological Process Annotations

Any process that modulates the frequency, rate or extent of early endosome to late endosome transport. (Gene Ontology, GO_2000641)

Link: http://amigo.geneontology.org/amigo/term/GO:2000641
Set type: biological process
Association: gene-biological process associations from curated gene annotations
Measurement: association by literature curation

Genes (12):
DAB2, DNAJC13, MAP2K1, MAP2K2, MAPK1, MAPK3, MTMR2, PTPN23, RAB21, SNX12, SNX3, SRC
